Organism: Sus scrofa
Source: Gene Ontology annotations
Aspect: biological process
Evidence codes: IBA biological aspect of ancestor; IEA electronic annotation

Genes annotated directly (2):
- GAMT (guanidinoacetate N-methyltransferase): involved in, IBA; IEA
- GATM (glycine amidinotransferase): involved in, IBA; IEA

GO term: creatine biosynthetic process
The chemical reactions and pathways resulting in the formation of creatine, N-[amino(imino)methyl]-N-methylglycine. Creatine is formed by a process beginning with amidino group transfer from L-arginine to glycine to form guanidinoacetate, followed by methyl group transfer from S-adenosyl-L-methionine to guanidinoacetate; it is then is phosphorylated to form a pool that stores high energy phosphate for the replenishment of ATP during periods of high, or fluctuating energy demand. In animals, most creatine is transported to and used in muscle.
Identifier: GO:0006601
Synonyms: creatine anabolism; creatine biosynthesis; creatine formation; creatine synthesis
Parent terms: is a creatine metabolic process; is a modified amino acid biosynthetic process; is a monocarboxylic acid biosynthetic process
